# MP_ABNORMAL_STOMACH_POSITION_OR_ORIENTATION

Organism: Mus musculus
Source: MSigDB 2026.2.Mm, Mammalian Phenotype Ontology

the stomach is displaced from the normal left-sided position and/or orientation

Members (36):
- Dnaaf4 (dynein axonemal assembly factor 4)
- Zic3 (zinc finger protein of the cerebellum 3)
- Zic2 (zinc finger protein of the cerebellum 2)
- Cfc1 (cryptic, EGF-CFC family member 1)
- Pbx1 (pre B cell leukemia homeobox 1)
- Megf8 (multiple EGF-like-domains 8)
- Pkd1l1 (polycystic kidney disease 1 like 1)
- Dnaaf11 (dynein axonemal assembly factor 11)
- Mmp21 (matrix metallopeptidase 21)
- Pitx2 (paired-like homeodomain transcription factor 2)
- Mbd4 (methyl-CpG binding domain protein 4)
- Lrrc56 (leucine rich repeat containing 56)
- Enkur (enkurin, TRPC channel interacting protein)
- Tmem67 (transmembrane protein 67)
- Gas8
- 1700093K21Rik
- Dnaaf2 (dynein, axonemal assembly factor 2)
- Cited2 (Cbp/p300-interacting transactivator, with Glu/Asp-rich carboxy-terminal domain, 2)
- Pkd2 (polycystin 2, transient receptor potential cation channel)
- Pierce1 (piercer of microtubule wall 1)
- Cfap45 (cilia and flagella associated protein 45)
- Mks1 (MKS transition zone complex subunit 1)
- Odad2 (outer dynein arm docking complex subunit 2)
- Foxh1 (forkhead box H1)
- Dnah5 (dynein, axonemal, heavy chain 5)
- Ift122 (intraflagellar transport 122)
- Dnah11 (dynein, axonemal, heavy chain 11)
- Tctn2 (tectonic family member 2)
- Tbc1d32 (TBC1 domain family, member 32)
- Invs (inversin)
- Foxj1 (forkhead box J1)
- Dynll1 (dynein light chain LC8-type 1)
- Ccdc39 (coiled-coil domain containing 39)
- Nodal (nodal growth differentiation factor)
- Daw1 (dynein assembly factor with WDR repeat domains 1)
- Nat8f5 (N-acetyltransferase 8 (GCN5-related) family member 5)

Exact source: MP:0010807
